regulation of response to dna damage stimulus
Homo sapiens, Harmonizome dataset GO Biological Process Annotations

Any process that modulates the frequency, rate or extent of response to DNA damage stimulus. (Gene Ontology, GO_2001020)

Link: http://amigo.geneontology.org/amigo/term/GO:2001020
Set type: biological process
Association: gene-biological process associations from curated gene annotations
Measurement: association by literature curation

Genes (126):
ABL1, ABRAXAS1, ACKR3, ANKRD1, APBB1, APEX1, ATM, ATR, AXIN2, BABAM1, BABAM2, BCL2L1, BCL2L12, BCLAF1, BRCA1, BRCC3, CASP9, CCAR2, CD44, CD74, CDK9, CDKN2D, CEBPG, CHEK1, CLU,
CRY1, CUL4A, CXCL12, DDX39B, DDX5, DEK, DYRK1A, EEF1E1, EGFR, ELL3, EYA1, EYA3, FBH1, FEM1B, FGF10, FIGN, FIGNL1, FOXM1, H2AX, HIC1, HMGA2, IER3, ING2, KDM1A, KMT5A,
MCL1, MDM2, MGMT, MIF, MSX1, MUC1, MYC, NACC2, NEK4, NKX3-1, NPAS2, NSD2, NSMCE1, NSMCE4A, NUDT16, OTUB1, PARPBP, PGAP2, PIAS4, PLA2R1, PMAIP1, PML, POLH, POLQ, PPP4C,
PPP4R2, PRKCD, PRKCG, PSMD10, RAD51, RAD51AP1, RAD52, RAD9A, RFWD3, RINT1, RNASEH2B, RNF168, RNF169, RNF8, RPA2, RPS3, RTEL1, SENP2, SETMAR, SFRP2, SIRT1, SIRT6, SKIL, SMYD2, SNAI1,
SNAI2, SPIDR, SPRED1, SPRED2, STEAP3, TAF9, TAF9B, TERF2IP, TEX15, THOC1, THOC5, TMEM161A, TP73, TPT1, TRIAP1, TRIM28, TRIM32, TRIP12, TWIST1, UBE2N, UBE2V2, UBR5, UIMC1, USP1, USP47,
ZNF385A
